GO term: phosphodiesterase activity, acting on 3'-phosphoglycolate-terminated DNA strands
Species: Homo sapiens
Database: Gene Ontology annotations
Description: Catalysis of the hydrolytic removal of phosphoglycolate from the 3'-terminus of a 3'-phosphoglycolate-terminated DNA strand.
Identifier: GO:0090580
Parent terms: is a phosphoric diester hydrolase activity; is a catalytic activity, acting on DNA
Aspect: molecular function
Evidence codes: IDA direct assay

Genes annotated directly (1):
- APEX1 (apurinic/apyrimidinic endodeoxyribonuclease 1): enables, IDA PMID:1627644
